# poly(A)-specific ribonuclease activity

Organism: Candida dubliniensis CD36
Source: Gene Ontology annotations
Aspect: molecular function
Evidence codes: IEA electronic annotation

Catalysis of the exonucleolytic cleavage of poly(A) to 5'-AMP.

Genes annotated directly (2):
- POP2 (CCR4-NOT core DEDD family RNase subunit): enables, IEA
- CCR4 (CCR4-NOT core exoribonuclease subunit): enables, IEA

Identifier: GO:0004535
Synonyms: poly(A)-specific RNase activity
Parent terms: is a 3'-5'-RNA exonuclease activity
